# testicular cancer

Organism: Rattus norvegicus
Source: Alliance of Genome Resources disease annotations
Evidence codes: IEA electronic annotation

A male reproductive system cancer that is located in the testicles.

Associated genes (8):
- Pink1 (PTEN induced kinase 1): implicated via orthology, IEA based on Pink1 (Dme)
- Gstp1 (glutathione S-transferase pi 1): implicated via orthology, IEA based on GSTP1 (Hsa)
- Bok (BCL2 family apoptosis regulator BOK): implicated via orthology, IEA based on Debcl (Dme)
- Slco1b2 (solute carrier organic anion transporter family member 1B2): marker via orthology, IEA based on SLCO1B3 (Hsa)
- Tp53 (tumor protein p53): implicated via orthology, IEA based on p53 (Dme)
- Tp73 (tumor protein p73): implicated via orthology, IEA based on p53 (Dme)
- Casp2 (caspase 2): implicated via orthology, IEA based on Dronc (Dme)
- Tp63 (tumor protein p63): implicated via orthology, IEA based on p53 (Dme)

Further genes annotated to more specific terms (2):
- Dnaaf1 (dynein, axonemal, assembly factor 1)
- Myd88 (MYD88, innate immune signal transduction adaptor)

Identifier: DOID:2998
Synonyms: cancer of testis; cancer of the testes; childhood neoplasm of the testis; malignant tumor of testis; pediatric testicular neoplasm; testicular cancers
Parent terms: is a endocrine gland cancer; is a male reproductive organ cancer; is a Testicular Neoplasms
Child terms with annotated genes: testicular lymphoma (1); testicular germ cell cancer (1)
